# endocardial cushion to mesenchymal transition

Organism: Canis lupus familiaris
Source: Gene Ontology annotations
Aspect: biological process
Evidence codes: IEA electronic annotation

A transition where an endocardial cushion cell loses apical/basolateral polarity, severs intercellular adhesive junctions, degrades basement membrane components and becomes a migratory mesenchymal cell.

Genes annotated directly (1):
- HAS2 (hyaluronan synthase 2): involved in, IEA

Identifier: GO:0090500
Parent terms: is a cardiac epithelial to mesenchymal transition
